Adenocarcinoma of prostate
Homo sapiens, DisGeNET, all sources

UMLS: C0007112
Class: Neoplastic Process

Score 0.3 or more (21):
- AR (androgen receptor)
- PTEN (phosphatase and tensin homolog)
- BRAF (B-Raf proto-oncogene, serine/threonine kinase)
- SPOP (speckle type BTB/POZ protein)
- AKT1 (AKT serine/threonine kinase 1)
- EGFR (epidermal growth factor receptor)
- MYC (MYC proto-oncogene, bHLH transcription factor)
- KLF6 (KLF transcription factor 6)
- ATM (ATM serine/threonine kinase)
- BRCA1 (BRCA1 DNA repair associated)
- BRCA2 (BRCA2 DNA repair associated)
- EPHB2 (EPH receptor B2)
- FANCA (FA complementation group A)
- HDAC2 (histone deacetylase 2)
- FOXA1 (forkhead box A1)
- MAP2K1 (mitogen-activated protein kinase kinase 1)
- AURKA (aurora kinase A)
- AXIN1 (axin 1)
- MAD1L1 (mitotic arrest deficient 1 like 1)
- CHEK2 (checkpoint kinase 2)
- PALB2 (partner and localizer of BRCA2)

Score 0.1 to 0.3 (23):
KDR CLU IGF1R PRKCQ TP53 ERBB2 CDKN2A KLK3 CTNNB1 FOLH1 GSTP1 HRAS IDH1 SMAD4 PIK3CA PLAG1 PPP2R1A PROS1 XPO1 CNOT9 NPEPPS MED12 PSAT1

Score below 0.1, mostly text-mined (298):
BCL2, ERG, CDKN1B, PTGS2, TMPRSS2, ESR2, VEGFA, DPT, ESR1, FASN, HIF1A, MMP7, MT-CO2, TNFRSF25, ZBED1, CIB1, TRAM1, HPGDS, CD274, MTCO2P12, BMP3, CD44, GATA3, FOXA2, IGFBP3,
LMNA, MMP9, MSMB, NME1, NOTCH1, PTHLH, SLC5A5, TFAP2A, TGFB1, TNFRSF1B, CXCR4, AGR2, OLFM4, MIR204, ACACA, ACY1, ADCYAP1R1, ALOX15B, ANXA1, APRT, AQP1, AREG, ARHGAP1, BACH1, BAX,
CCND1, BCR, BDNF, BNIP3, CALCR, CALR, CASP3, CD34, CEACAM5, CHGA, COL1A1, CLDN3, CRYZ, CSF2, VCAN, CTNND2, CTSB, CTSD, CUX1, CYP19A1, DEFB1, TIMM8A, NQO1, DUSP2, DVL3,
EDN1, EEF1A1, EGF, EGR1, DMTN, EPHA3, FCGR3A, FGF2, FGFR1, FOXO3, FLT1, FRG1, FYN, GAD1, UTS2R, GRIA2, GRP, MSH6, GTF2H1, HADHB, HCLS1, SLC29A2, HPN, HPR, HSF1,
TNC, IFNA1, IFNA13, IFNG, IGF1, IGFBP2, IL2RB, IL6, CXCR2, IL17A, ILK, INSM1, KIT, KRAS, KRT18, LIPE, MAOA, MDM2, RAB8A, MFAP1, KITLG, MIF, MKI67, MMP3, MSH2,
MUC1, MUTYH, MXI1, MYCN, MYOD1, NFATC1, NGF, CCN3, NTS, ODF1, OPRD1, SERPINE1, PRKN, PCNA, PDGFRA, PDK1, SERPINE2, PIP, FXYD3, PLXNA1, PPARA, PPARG, MED1, PPP5C, PPT1,
PRKCA, PRKCB, PKN2, PRLR, PRM1, PSPN, PSPH, REG1A, ROS1, RPE65, RPL10, RRM2, RXRA, S100A4, S100A6, SCD, CCL2, SFTPD, SIAH2, SLC2A1, SLC6A8, SLC18A2, SOD2, SOX2, SOX11,
SPINK1, SRY, ST14, STAT3, STXBP3, TAC1, TCF3, TERC, TERT, TGFBR2, TGM2, TLE1, TLR4, TNF, TYMS, UCN, UGT2B15, UPK3A, UVRAG, XRCC1, XRCC3, ZFX, ZFY, ANP32A, MLRL,
KHSRP, TNFSF11, PLPP1, PSMG1, TP63, AKR1C3, DYNLL1, TNFSF10, SOCS2, CCN4, SPHK1, SQSTM1, SOCS3, ADIPOQ, CYP7B1, ONECUT2, GDF15, BCL2L11, FRAT1, RIDA, CRISP3, HOXB13, HEXIM1, TRIM16, KHDRBS1,
CKAP4, PSIP1, SLCO2B1, KDM1A, PEG10, PMPCA, SIN3B, OTP, HEY1, ANP32D, AMACR, NUP62, SH2B1, GPSM1, SIGLEC7, KLK14, DERL2, DCTN4, DCXR, PHF21A, TNFRSF12A, XRN1, PAF1, LARP6, HES6,
TRPV6, KLK15, KDM3A, TDRD1, SH3GLB2, MIB1, ARHGAP21, PRM3, FSD1, MUL1, RNASEH2B, COL18A1, TXNDC5, FSD1L, MINDY4, VMA22, SRRM4, MIR22HG, PNPT1, PYGO2, PRRT2, SAT2, CIMAP1A, CYGB, CTHRC1,
BPIFA2, ODF4, KCTD11, PAQR3, CBLL2, FOLH1B, SPATA19, THSD7A, FREM2, MIR141, MIR155, MIR183, MIR200B, MIR205, MIR21, MIR221, MIR222, MIR96, MIR331, MIR338, UCA1, LINC01672, H3P10
